Gene list: PRKAG2-AS1
Species: Homo sapiens
Database: Enrichr library lncHUB lncRNA Co-Expression
Set type: genes whose expression correlates most with the named gene across public RNA-seq samples
Resource: https://amp.pharm.mssm.edu/lnchub/

Genes (100):
- ABHD1 (abhydrolase domain containing 1)
- ACBD4 (acyl-CoA binding domain containing 4)
- ADI1 (acireductone dioxygenase 1)
- ADPRM (ADP-ribose/CDP-alcohol diphosphatase, manganese dependent)
- ADRB1 (adrenoceptor beta 1)
- ALKBH7 (alkB homolog 7, RNA demethylase)
- ARFIP2 (ARF interacting protein 2)
- C11orf71 (chromosome 11 open reading frame 71)
- C19orf48P (chromosome 19 open reading frame 48, pseudogene)
- C8orf82 (chromosome 8 open reading frame 82)
- CCDC159 (coiled-coil domain containing 159)
- CERS4 (ceramide synthase 4)
- COQ6 (coenzyme Q6, monooxygenase)
- CPNE4 (copine 4)
- CREB3L4 (cAMP responsive element binding protein 3 like 4)
- CTSF (cathepsin F)
- CUTA (cutA divalent cation tolerance homolog)
- CUX2 (cut like homeobox 2)
- DCXR (dicarbonyl and L-xylulose reductase)
- DDT (D-dopachrome tautomerase)
- DDTL (D-dopachrome tautomerase like)
- ECHDC2 (enoyl-CoA hydratase domain containing 2)
- ECHS1 (enoyl-CoA hydratase, short chain 1)
- ECI2 (enoyl-CoA delta isomerase 2)
- EIF4EBP3 (eukaryotic translation initiation factor 4E binding protein 3)
- FAAH (fatty acid amide hydrolase)
- FMC1 (formation of mitochondrial complex V assembly factor 1)
- GADD45G (growth arrest and DNA damage inducible gamma)
- GATD3B
- GCAT (glycine C-acetyltransferase)
- GCDH (glutaryl-CoA dehydrogenase)
- GSTZ1 (glutathione S-transferase zeta 1)
- HOMER2 (homer scaffold protein 2)
- HOXB13 (homeobox B13)
- HPN (hepsin)
- IL17RC (interleukin 17 receptor C)
- INO80B-WBP1 (INO80B-WBP1 readthrough (NMD candidate))
- KLF15 (KLF transcription factor 15)
- KLHDC9 (kelch domain containing 9)
- KLK3 (kallikrein related peptidase 3)
- MCEE (methylmalonyl-CoA epimerase)
- MESP1 (mesoderm posterior bHLH transcription factor 1)
- MGST2 (microsomal glutathione S-transferase 2)
- MPC2 (mitochondrial pyruvate carrier 2)
- MRPL41 (mitochondrial ribosomal protein L41)
- MTARC1 (mitochondrial amidoxime reducing component 1)
- MTHFS (methenyltetrahydrofolate synthetase)
- NDUFA2 (NADH:ubiquinone oxidoreductase subunit A2)
- NDUFV3 (NADH:ubiquinone oxidoreductase subunit V3)
- NECAB3 (N-terminal EF-hand calcium binding protein 3)
- NHERF2 (NHERF family PDZ scaffold protein 2)
- NKX3-1 (NK3 homeobox 1)
- NME3 (NME/NM23 nucleoside diphosphate kinase 3)
- NME4 (NME/NM23 nucleoside diphosphate kinase 4)
- NMRAL1 (NmrA like redox sensor 1)
- NPDC1 (neural proliferation, differentiation and control 1)
- NSMCE1 (NSE1 component of SMC5/6 complex)
- NUDT9 (nudix hydrolase 9)
- OCEL1 (occludin/ELL domain containing 1)
- PABPC1L2B (poly(A) binding protein cytoplasmic 1 like 2B)
- PAOX (polyamine oxidase)
- PCBD1 (pterin-4 alpha-carbinolamine dehydratase 1)
- PDE9A (phosphodiesterase 9A)
- PEX10 (peroxisomal biogenesis factor 10)
- PIGH (phosphatidylinositol glycan anchor biosynthesis class H)
- PLPP1 (phospholipid phosphatase 1)
- PNPLA7 (patatin like domain 7, lysophospholipase)
- PPP3CA (protein phosphatase 3 catalytic subunit alpha)
- PRAC1 (PRAC1 small nuclear protein)
- PRAC2 (PRAC2 small nuclear protein)
- PRKAG2 (protein kinase AMP-activated non-catalytic subunit gamma 2)
- RAB4A (RAB4A, member RAS oncogene family)
- RWDD2A (RWD domain containing 2A)
- SEC11C (SEC11 homolog C, signal peptidase complex subunit)
- SHC2 (SHC adaptor protein 2)
- SLC25A33 (solute carrier family 25 member 33)
- SLC33A2 (solute carrier family 33 member 2)
- SLC43A1 (solute carrier family 43 member 1)
- SMCO4 (single-pass membrane protein with coiled-coil domains 4)
- SMDT1 (single-pass membrane protein with aspartate rich tail 1)
- SMIM7 (small integral membrane protein 7)
- SPDEF (SAM pointed domain containing ETS transcription factor)
- SS18L2 (SS18 like 2)
- ST20-MTHFS (ST20-MTHFS readthrough)
- STEAP1 (STEAP family member 1)
- SYNE4 (spectrin repeat containing nuclear envelope family member 4)
- TCEA3 (transcription elongation factor A3)
- TEX56P (testis expressed 56, pseudogene)
- TIGD6 (tigger transposable element derived 6)
- TMEM205 (transmembrane protein 205)
- TMEM210 (transmembrane protein 210)
- TMEM220 (transmembrane protein 220)
- TMEM256 (transmembrane protein 256)
- TRPV6 (transient receptor potential cation channel subfamily V member 6)
- TUT1 (terminal uridylyl transferase 1, U6 snRNA-specific)
- TXNRD2 (thioredoxin reductase 2)
- UQCRQ (ubiquinol-cytochrome c reductase complex III subunit VII)
- WBP1 (WW domain binding protein 1)
- YBEY (ybeY metalloendoribonuclease)
- ZNF350 (zinc finger protein 350)
